MP_ABNORMAL_DENTATE_GYRUS_NEURON_DENDRITE_MORPHOLOGY
Mus musculus, MSigDB 2026.2.Mm, Mammalian Phenotype Ontology

any structural anomaly of the highly branched tree-like process of a neuron in one of two interlocking gyri of the hippocampus formation

Exact source: MP:0020335

Members (8):
Mir501, Pak3, Capza2, Hivep2, Nedd9, Tmem108, Rbfox3, Gabrb3
